20035825-TableS7a
Homo sapiens, Harmonizome dataset GeneSigDB Published Gene Signatures

Study: PMID:20035825
Link: http://genesigdb.org/genesigdb/signaturedetail.jsp?signatureId=20035825-TableS7a
Set type: PubMedID
Association: gene-PubMedID associations by PubMedID of publication reporting gene signature
Measurement: association by data aggregation

Genes (322):
FRAT2, CDC42EP3, SAA2, SUSD3, TES, MSMO1, EDN3, HGD, ZFP36, PRODH, DSEL, BIRC3, TMT1A, MUC3A, TSPYL2, ZNF541, CAV1, PLEKHA7, TBC1D32, FOLH1, LDHD, NEXN, HOMER2, PPL, FAXDC2,
CYB5R3, CEBPB, NEXN-AS1, PNMT, DDIT4, ANXA2, SERPINA3, CAPS, ATP6V0E1, PKP2, PCSK6, ATOH8, CAVIN2, SELENOP, SLPI, C1orf116, ADRA1B, MUC1, ABTB3, SFTA2, HMGCR, FARP1, PKD2L1, ALOX5AP, GRAMD4,
CD59, APOL4, DNAJC15, LEFTY1, ALPP, ASAH1, CYP3A7, DNER, KRT18, PTPRN2, SDHD, CES4A, NDRG1, HSD11B2, MAOA, GALNT18, MDH2, AMER2, SPINK1, ABCC8, SPRR2D, KRT6C, MT1B, RRAD, GYPC,
UST, ETNK2, OTULINL, SLC25A16, TTYH2, BCO2, IGSF23, BCL6, MARVELD1, PHLDB2, ZBTB16, AHNAK, FGA, SRCAP, LCE3D, REEP1, PIM3, PGC, PRR15, DOCK4, TMEM61, RASGRP2, BEST2, ATP10A, PTGER2,
IQGAP1, ITGB4, PDE4DIP, APOL1, MYPN, ZC3H12A, CIART, SYBU, TNFAIP3, NFKBIA, MT1A, FRMD6, CNGB1, THRA, CPM, UNC5B, RGS2, VSTM2L, MAN1C1, KLF6, EPB41L4B, EFCAB12, TXNIP, CCN4, NNMT,
LAMA3, TBC1D8, CIDECP1, UBL3, TNS4, TSC22D3, TRIM31, AHNAK2, BNC2, DIPK2B, HPCAL1, FKBP5, PLA2G3, TSPAN32, CPB2, IFIT1, CAPN2, C3, AOX1, TIPE3, CRYAB, ADGRG2, DKKL1, SERINC2, SGMS2,
MLLT1, RHOBTB2, CDH1, PRR15L, HES2, C1R, RBMS3, ERGIC1, FAM43A, PRG4, SDS, B4GALT1, PXN, ATP1A4, SAA1, FRMD3, CORO2A, MT1H, FRZB, EPB41L4A, POU5F1P4, KLHL29, ADGRL1, RASSF4, NR1H4,
CYP3A4, G0S2, C1RL, ENOX1, GLUL, MICAL2, ATP2A2, SDK2, ALKBH7, CEP70, TFCP2L1, NR1I3, VAMP8, SNAI2, PDZK1, AKAP12, NUDT10, NPNT, NOTCH2NLA, HP, HIPK2, GGT5, PDZK1IP1, ANKRD29, KLF9,
ZHX3, OCA2, SHROOM3, IGFBP1, NEBL, CYP3A5, PPP1R14C, HAO1, CIDEC, FBXL16, CALM1, CALD1, DKK3, EEA1, ABLIM3, NFE2L1, SPX, STOM, TENT5B, PLAAT2, SLC7A8, KRT8, DMRTC1, LIFR, DSP,
FGD4, PLA2G10, SCNN1A, ANXA8L1, CDH16, DUSP1, KANK2, TCAF2, COBLL1, HRK, STAC2, B2M, EMP2, CRTAC1, PSORS1C2, SLC6A15, POU5F1, SSBP2, PRKCD, SEMA6A, TRIB1, ADGRF4, ANKRD1, KCNB1, PRKAG2,
AGFG2, DNAH5, PTGER4, KITLG, CD38, MT1G, XKRX, CAPN8, STARD13, ERRFI1, CITED2, PYGB, CDKN1C, ANPEP, LCN2, TMPRSS2, AKAP13, S100P, RASAL3, GMPR, CCDC9B, ECH1, ANGPTL4, MMP19, ABHD2,
CLDN7, CILP, MMP28, RNF130, KIF13B, RASSF9, SOCS1, BTG1, HPD, KDF1, PTGDS, PER1, PSCA, KIF3B, SLC4A11, ACSL1, MAOB, HPGD, TRIM29, MT1X, SFTPD, CDK5RAP3, SERPINE1, CILP2, FAM151A,
CXXC5, MTSS1, AICDA, ARHGEF37, KNG1, EMP1, LPAL2, SFRP5, SLC2A5, APOL2, PLAGL2, PDK4, BAIAP2, ABLIM2, TG, MT2A, SYNC, MUCL3, MT1E, MT1F, RHCG, TUBA3D
